Gene set: LINC02453
Species: Homo sapiens
Database: Enrichr library lncHUB lncRNA Co-Expression
Set type: genes whose expression correlates most with the named gene across public RNA-seq samples
Resource: https://amp.pharm.mssm.edu/lnchub/

Genes (100):
A1BG, ABCB4, ABCG5, ABCG8, ACOT12, ADH1A, AFM, AGXT, AKR1D1, ALB, AMBP, AMDHD1, ANG, ANGPTL3, APOA5, APOC1, APOC3, APOC4, ARG1, C17orf100, C6, C8A, C8B, CA5A, CFHR2,
CPB2, CPN2, CYP2C8, CYP2C9, CYP2D6, CYP4A22, CYP8B1, DAO, F11, F12, F2, F9, FETUB, FTCD, FUOM, GBP7, GCKR, GLYCTK, GYS2, HAAO, HAO1, HJV, HORMAD2, HPX, HSD17B6,
IL27, ITIH1, ITIH4, KLKB1, KNG1, LPA, MASP2, MAT1A, MIP, MLXIPL, MST1, NR1I3, NUDT7, OTC, PCK2, PFKFB1, PIPOX, PLG, PLGLB1, PLGLB2, PON1, PROC, PXMP2, RBP4, RDH16,
RGN, RIDA, RTP3, SARDH, SERPINA10, SERPINA4, SERPINC1, SERPIND1, SLC10A1, SLC22A1, SLC22A7, SLC27A5, SLC2A2, SLC38A3, SLC38A4, SLC51A, SPP2, SPRYD4, TCP10L, TF, TFR2, UGT2B10, UGT2B15, UPB1, UROC1
